Organism: Homo sapiens
Source: Enrichr library GWAS Catalog 2025
Set type: genes mapped to variants associated with a trait
Resource: https://www.ebi.ac.uk/gwas

Genes (9):
- ASXL2 (ASXL transcriptional regulator 2)
- DERL3 (derlin 3)
- IGH (immunoglobulin heavy locus)
- IKZF1 (IKAROS family zinc finger 1)
- MGAT3 (beta-1,4-mannosyl-glycoprotein 4-beta-N-acetylglucosaminyltransferase)
- SMARCB1 (SWI/SNF related BAF chromatin remodeling complex subunit B1)
- ST6GAL1 (ST6 beta-galactoside alpha-2,6-sialyltransferase 1)
- SYNGR1 (synaptogyrin 1)
- TAB1 (TGF-beta activated kinase 1 (MAP3K7) binding protein 1)

Gene set: IGG BISECTING N-ACETYL GLUCOSAMINE PHENOTYPES (MULTIVARIATE ANALYSIS)
